# geranylgeranyldiphosphate biosynthesis

Organism: Homo sapiens
Source: HumanCyc, ConsensusPathDB

Genes (1):
GGPS1
